Phenotype: decreased T follicular helper cell number
Species: Mus musculus
Database: Mouse Genome Informatics, Mammalian Phenotype annotations of single-gene genotypes
Description: reduced number of the CD4-positive, CXCR5-positive, CCR7-negative alpha-beta T cells located in follicles of secondary lymph nodes that expresses high levels of BCL-6, ICOS and PD1 and stimulate follicular B cells to undergo class-switching and antibody production
Identifier: MP:0010187
Parent terms: is a decreased CD4-positive, alpha-beta T cell number; is a abnormal T follicular helper cell number; is a decreased T-helper cell number

Genes whose perturbation gives this phenotype (4):
- Bcl6 (B cell leukemia/lymphoma 6): Bcl6<tm1.1Toka>/Bcl6<tm1.1Toka> PMID:21636294; Bcl6<tm1.1Meln>/Bcl6<tm1.1Meln> PMID:23455674
- Batf (basic leucine zipper transcription factor, ATF-like): Batf<tm1.1Ejt>/Batf<tm1.1Ejt> PMID:20421391
- Itfg2 (integrin alpha FG-GAP repeat containing 2): Itfg2<Gt(OST215121)Lex>/Itfg2<Gt(OST215121)Lex> PMID:23997217
- Tnfsf15 (tumor necrosis factor (ligand) superfamily, member 15): Tnfsf15<tm1Hluo>/Tnfsf15<tm1Hluo> PMID:24140642
